# Chromosome UScaf3177

Organism: Sus scrofa
Source: miEAA, miRBase Chromosomes mature

microRNAs (7):
- ssc-miR-450a
- ssc-miR-450b-3p
- ssc-miR-450b-5p
- ssc-miR-450c-3p
- ssc-miR-450c-5p
- ssc-miR-542-3p
- ssc-miR-542-5p
